Organism: Homo sapiens
Source: miEAA, GO Annotations indirect mature

microRNAs (609):
hsa-miR-663a, hsa-miR-766-3p, hsa-miR-3976, hsa-miR-6779-5p, hsa-miR-340-5p, hsa-miR-4443, hsa-miR-4293, hsa-miR-6816-5p, hsa-miR-409-5p, hsa-miR-6798-5p, hsa-miR-10a-3p, hsa-miR-1343-5p, hsa-miR-148b-3p, hsa-miR-6733-3p, hsa-miR-4683, hsa-miR-4470, hsa-miR-6789-5p, hsa-miR-6829-5p, hsa-miR-153-3p, hsa-miR-20a-5p, hsa-miR-6762-3p, hsa-miR-1273h-5p, hsa-miR-484, hsa-miR-552-3p, hsa-miR-5186,
hsa-miR-15b-5p, hsa-miR-4749-5p, hsa-miR-548aj-5p, hsa-miR-519d-5p, hsa-miR-4756-3p, hsa-miR-5681a, hsa-miR-4684-5p, hsa-miR-3125, hsa-miR-6834-5p, hsa-miR-509-3p, hsa-miR-6742-5p, hsa-miR-6797-5p, hsa-miR-1321, hsa-miR-491-5p, hsa-miR-6765-3p, hsa-miR-548e-3p, hsa-miR-1468-3p, hsa-miR-362-3p, hsa-miR-9-3p, hsa-miR-519b-3p, hsa-miR-3065-3p, hsa-miR-873-5p, hsa-miR-4790-3p, hsa-miR-4755-5p, hsa-miR-335-5p,
hsa-miR-548ac, hsa-miR-92a-3p, hsa-miR-544b, hsa-miR-501-3p, hsa-miR-5693, hsa-miR-3659, hsa-miR-548v, hsa-miR-6165, hsa-miR-449b-5p, hsa-miR-6818-3p, hsa-miR-6129, hsa-miR-1908-5p, hsa-miR-4732-5p, hsa-miR-24-3p, hsa-miR-3978, hsa-miR-3622b-3p, hsa-miR-4476, hsa-miR-590-3p, hsa-miR-218-2-3p, hsa-miR-5003-5p, hsa-miR-944, hsa-miR-16-5p, hsa-miR-7157-5p, hsa-miR-6750-5p, hsa-miR-760,
hsa-miR-3934-5p, hsa-miR-548g-5p, hsa-miR-6721-5p, hsa-miR-30d-5p, hsa-miR-4310, hsa-miR-940, hsa-miR-4799-3p, hsa-miR-3622a-3p, hsa-miR-4524b-3p, hsa-miR-1183, hsa-miR-1247-3p, hsa-miR-4493, hsa-miR-195-5p, hsa-miR-3916, hsa-miR-2110, hsa-miR-215-5p, hsa-miR-6072, hsa-miR-140-3p, hsa-miR-196a-3p, hsa-miR-3190-5p, hsa-miR-4756-5p, hsa-miR-103b, hsa-miR-423-5p, hsa-miR-4753-5p, hsa-miR-8059,
hsa-miR-4697-5p, hsa-miR-3160-5p, hsa-miR-3148, hsa-miR-485-5p, hsa-miR-5702, hsa-miR-4467, hsa-miR-192-3p, hsa-miR-192-5p, hsa-miR-519a-3p, hsa-miR-6731-5p, hsa-miR-486-3p, hsa-miR-6499-3p, hsa-miR-6127, hsa-miR-4784, hsa-miR-6771-3p, hsa-miR-3960, hsa-miR-497-3p, hsa-miR-3688-3p, hsa-miR-6866-5p, hsa-miR-548t-3p, hsa-miR-6130, hsa-miR-4706, hsa-miR-4722-5p, hsa-miR-32-3p, hsa-miR-3941,
hsa-miR-432-5p, hsa-miR-6879-3p, hsa-miR-541-3p, hsa-miR-4765, hsa-miR-4739, hsa-miR-5582-3p, hsa-miR-7854-3p, hsa-miR-548u, hsa-miR-642a-5p, hsa-miR-3606-5p, hsa-miR-34b-5p, hsa-miR-211-5p, hsa-miR-1228-3p, hsa-miR-6791-3p, hsa-miR-3180, hsa-miR-1283, hsa-miR-4697-3p, hsa-miR-548aq-3p, hsa-miR-3913-5p, hsa-miR-1343-3p, hsa-miR-4720-3p, hsa-let-7b-5p, hsa-miR-520g-3p, hsa-miR-548ap-3p, hsa-miR-4753-3p,
hsa-miR-4758-3p, hsa-miR-5587-3p, hsa-miR-30a-5p, hsa-miR-6876-5p, hsa-miR-548z, hsa-miR-329-3p, hsa-miR-32-5p, hsa-miR-4775, hsa-miR-545-3p, hsa-miR-181b-5p, hsa-miR-6515-5p, hsa-miR-8084, hsa-miR-6836-3p, hsa-miR-4643, hsa-miR-181c-5p, hsa-miR-34b-3p, hsa-miR-520h, hsa-miR-141-5p, hsa-miR-196a-5p, hsa-miR-4668-3p, hsa-miR-1205, hsa-miR-6769b-5p, hsa-miR-6134, hsa-miR-23a-5p, hsa-miR-6788-5p,
hsa-miR-550a-3-5p, hsa-miR-4446-3p, hsa-miR-421, hsa-miR-6845-3p, hsa-miR-339-5p, hsa-miR-6742-3p, hsa-miR-4672, hsa-miR-6500-3p, hsa-miR-1-3p, hsa-miR-1288-5p, hsa-miR-548au-3p, hsa-miR-6515-3p, hsa-miR-7162-3p, hsa-miR-593-3p, hsa-miR-580-3p, hsa-miR-660-3p, hsa-miR-106b-5p, hsa-miR-3122, hsa-miR-4271, hsa-miR-3929, hsa-miR-6838-3p, hsa-miR-1292-3p, hsa-miR-4534, hsa-miR-6732-3p, hsa-miR-6838-5p,
hsa-miR-98-5p, hsa-miR-3938, hsa-miR-892c-3p, hsa-miR-186-5p, hsa-miR-1266-5p, hsa-miR-6803-5p, hsa-miR-6733-5p, hsa-miR-122-5p, hsa-miR-6777-5p, hsa-miR-301b-3p, hsa-miR-19b-3p, hsa-miR-4328, hsa-miR-6772-5p, hsa-miR-6832-3p, hsa-miR-6889-5p, hsa-miR-3922-3p, hsa-miR-181d-5p, hsa-miR-1228-5p, hsa-miR-204-5p, hsa-miR-8085, hsa-miR-23b-5p, hsa-miR-654-5p, hsa-miR-4279, hsa-miR-466, hsa-miR-138-5p,
hsa-miR-548f-5p, hsa-miR-324-3p, hsa-miR-320b, hsa-miR-620, hsa-miR-7160-5p, hsa-miR-424-5p, hsa-miR-548f-3p, hsa-miR-6133, hsa-miR-4789-3p, hsa-miR-767-5p, hsa-miR-4452, hsa-miR-30a-3p, hsa-miR-6086, hsa-miR-491-3p, hsa-miR-3620-3p, hsa-miR-18a-3p, hsa-miR-4692, hsa-miR-1827, hsa-miR-2276-5p, hsa-miR-92b-3p, hsa-miR-27a-3p, hsa-miR-1236-5p, hsa-miR-1224-3p, hsa-miR-6513-5p, hsa-miR-2467-3p,
hsa-miR-1249-5p, hsa-miR-548x-5p, hsa-miR-455-3p, hsa-miR-3189-5p, hsa-miR-8072, hsa-miR-429, hsa-miR-6822-5p, hsa-miR-383-3p, hsa-miR-30b-3p, hsa-miR-4777-5p, hsa-miR-181a-5p, hsa-miR-7-5p, hsa-miR-325, hsa-miR-1322, hsa-miR-5190, hsa-miR-4766-3p, hsa-miR-21-3p, hsa-miR-6842-5p, hsa-miR-548ar-3p, hsa-miR-1278, hsa-miR-548aw, hsa-miR-301a-3p, hsa-miR-6778-3p, hsa-miR-1913, hsa-miR-122b-3p,
hsa-miR-197-3p, hsa-miR-555, hsa-miR-1207-5p, hsa-miR-1260b, hsa-miR-193b-3p, hsa-miR-100-5p, hsa-miR-548as-3p, hsa-miR-1253, hsa-miR-1237-5p, hsa-miR-6833-3p, hsa-miR-4768-3p, hsa-miR-4305, hsa-miR-6884-5p, hsa-miR-19a-3p, hsa-miR-2681-3p, hsa-miR-320c, hsa-miR-5579-5p, hsa-miR-1236-3p, hsa-miR-181a-2-3p, hsa-miR-6081, hsa-miR-502-3p, hsa-miR-4667-5p, hsa-miR-6836-5p, hsa-miR-1271-3p, hsa-miR-6892-5p,
hsa-miR-876-5p, hsa-miR-4688, hsa-miR-6893-3p, hsa-miR-3689d, hsa-miR-183-3p, hsa-miR-3196, hsa-miR-4693-5p, hsa-miR-939-5p, hsa-miR-488-3p, hsa-miR-548ae-3p, hsa-miR-6747-3p, hsa-miR-548av-3p, hsa-miR-450a-1-3p, hsa-miR-623, hsa-miR-4433a-3p, hsa-miR-4456, hsa-miR-548p, hsa-miR-3151-5p, hsa-miR-922, hsa-miR-5695, hsa-miR-548o-3p, hsa-miR-6849-3p, hsa-miR-3926, hsa-miR-196b-5p, hsa-miR-637,
hsa-miR-6783-3p, hsa-miR-4694-3p, hsa-miR-6882-3p, hsa-miR-4447, hsa-miR-3155b, hsa-miR-29c-3p, hsa-miR-149-3p, hsa-miR-8065, hsa-miR-3937, hsa-miR-3925-5p, hsa-miR-6722-3p, hsa-miR-4276, hsa-miR-7110-5p, hsa-miR-6124, hsa-miR-7151-3p, hsa-miR-130a-3p, hsa-miR-515-5p, hsa-miR-6769a-5p, hsa-miR-4728-5p, hsa-miR-219b-5p, hsa-miR-4725-3p, hsa-miR-29a-3p, hsa-miR-6837-3p, hsa-miR-4700-5p, hsa-miR-6892-3p,
hsa-miR-1976, hsa-miR-2278, hsa-miR-23c, hsa-miR-6727-3p, hsa-miR-4421, hsa-miR-8077, hsa-miR-6829-3p, hsa-miR-6504-3p, hsa-miR-331-3p, hsa-miR-4432, hsa-miR-6783-5p, hsa-miR-519e-5p, hsa-miR-3126-3p, hsa-miR-4671-3p, hsa-miR-615-3p, hsa-miR-4295, hsa-miR-939-3p, hsa-miR-34a-5p, hsa-miR-377-3p, hsa-miR-1323, hsa-miR-6859-5p, hsa-miR-3663-3p, hsa-miR-92a-1-5p, hsa-miR-6824-5p, hsa-miR-124-3p,
hsa-miR-6752-5p, hsa-miR-99b-3p, hsa-miR-6516-5p, hsa-miR-7106-5p, hsa-miR-569, hsa-miR-877-3p, hsa-miR-6760-5p, hsa-miR-1180-3p, hsa-miR-6809-3p, hsa-miR-99a-3p, hsa-miR-6893-5p, hsa-miR-10a-5p, hsa-miR-4311, hsa-miR-4796-3p, hsa-miR-4768-5p, hsa-miR-4303, hsa-miR-96-3p, hsa-miR-1257, hsa-miR-4446-5p, hsa-miR-6754-3p, hsa-miR-532-3p, hsa-miR-744-5p, hsa-miR-625-5p, hsa-miR-4278, hsa-miR-3153,
hsa-miR-3613-3p, hsa-miR-1270, hsa-miR-4468, hsa-miR-93-5p, hsa-miR-550a-5p, hsa-miR-3691-3p, hsa-miR-519c-3p, hsa-let-7e-5p, hsa-miR-7161-5p, hsa-miR-449c-5p, hsa-miR-522-3p, hsa-miR-6754-5p, hsa-miR-937-5p, hsa-miR-328-3p, hsa-miR-548d-3p, hsa-miR-4663, hsa-miR-4722-3p, hsa-miR-412-3p, hsa-miR-4514, hsa-miR-548a-3p, hsa-miR-5197-3p, hsa-miR-34c-5p, hsa-miR-550b-2-5p, hsa-miR-6507-3p, hsa-miR-208b-3p,
hsa-miR-676-5p, hsa-miR-221-3p, hsa-miR-4441, hsa-miR-6860, hsa-miR-6780b-5p, hsa-miR-30e-5p, hsa-miR-3180-3p, hsa-miR-497-5p, hsa-miR-6770-5p, hsa-miR-4510, hsa-miR-8485, hsa-miR-200c-3p, hsa-miR-8082, hsa-miR-7977, hsa-miR-6875-5p, hsa-miR-15a-5p, hsa-miR-490-3p, hsa-miR-6852-5p, hsa-miR-548x-3p, hsa-miR-4488, hsa-miR-218-5p, hsa-miR-3155a, hsa-miR-6873-5p, hsa-miR-92a-2-5p, hsa-miR-3074-5p,
hsa-miR-4282, hsa-miR-200b-3p, hsa-miR-4478, hsa-miR-370-3p, hsa-miR-8089, hsa-miR-375-3p, hsa-miR-6743-5p, hsa-miR-103a-3p, hsa-miR-105-5p, hsa-miR-6808-5p, hsa-miR-30b-5p, hsa-miR-551b-3p, hsa-miR-4777-3p, hsa-miR-4320, hsa-miR-3176, hsa-miR-224-3p, hsa-miR-4518, hsa-miR-330-3p, hsa-miR-4662a-5p, hsa-miR-3119, hsa-miR-3134, hsa-miR-505-5p, hsa-miR-4453, hsa-miR-1910-3p, hsa-miR-887-5p,
hsa-miR-4719, hsa-miR-7-2-3p, hsa-miR-5089-5p, hsa-miR-504-5p, hsa-miR-505-3p, hsa-miR-6796-3p, hsa-miR-6132, hsa-miR-6869-5p, hsa-miR-6799-5p, hsa-miR-548s, hsa-miR-3646, hsa-miR-5701, hsa-miR-4731-5p, hsa-miR-4714-3p, hsa-miR-548am-3p, hsa-miR-4708-3p, hsa-miR-130a-5p, hsa-miR-3128, hsa-miR-6773-3p, hsa-miR-25-3p, hsa-miR-139-3p, hsa-miR-3167, hsa-miR-6077, hsa-miR-5588-5p, hsa-miR-6787-5p,
hsa-miR-4530, hsa-miR-4538, hsa-miR-4654, hsa-miR-6796-5p, hsa-miR-3123, hsa-miR-6851-5p, hsa-miR-6880-5p, hsa-miR-548ah-3p, hsa-miR-7853-5p, hsa-miR-5583-3p, hsa-miR-665, hsa-miR-1272, hsa-miR-3664-3p, hsa-miR-6785-5p, hsa-miR-4471, hsa-miR-3689a-3p, hsa-miR-4668-5p, hsa-miR-6739-5p, hsa-miR-877-5p, hsa-miR-6809-5p, hsa-miR-6751-5p, hsa-miR-2682-5p, hsa-miR-6895-3p, hsa-miR-580-5p, hsa-miR-296-3p,
hsa-miR-4676-3p, hsa-miR-548c-3p, hsa-miR-4769-5p, hsa-miR-29b-3p, hsa-miR-3666, hsa-miR-5699-5p, hsa-miR-223-3p, hsa-miR-107, hsa-miR-548h-3p, hsa-miR-4473, hsa-miR-5699-3p, hsa-miR-4712-3p, hsa-miR-1290, hsa-miR-3689b-3p, hsa-miR-128-3p, hsa-miR-548aa, hsa-miR-5006-3p, hsa-miR-7-1-3p, hsa-miR-4472, hsa-miR-30c-1-3p, hsa-miR-4519, hsa-miR-2053, hsa-miR-3126-5p, hsa-miR-548j-3p, hsa-miR-130b-3p,
hsa-miR-1229-3p, hsa-miR-208a-3p, hsa-miR-3689c, hsa-miR-652-3p, hsa-miR-6891-3p, hsa-miR-30c-5p, hsa-miR-7847-3p, hsa-miR-4270, hsa-miR-935, hsa-miR-1260a, hsa-miR-145-3p, hsa-miR-23b-3p, hsa-miR-2909, hsa-miR-377-5p, hsa-miR-1909-3p, hsa-miR-4649-3p, hsa-miR-539-5p, hsa-miR-449a, hsa-miR-431-5p, hsa-miR-4251, hsa-miR-603, hsa-miR-454-3p, hsa-miR-4475, hsa-miR-7851-3p, hsa-miR-6835-5p,
hsa-miR-548bb-3p, hsa-miR-583, hsa-miR-6511a-5p, hsa-miR-6780a-5p, hsa-miR-92b-5p, hsa-miR-324-5p, hsa-miR-3614-5p, hsa-miR-6509-3p, hsa-miR-320a-3p, hsa-miR-30c-2-3p, hsa-miR-187-5p, hsa-miR-452-5p, hsa-miR-6871-3p, hsa-miR-6868-5p, hsa-miR-6748-3p, hsa-miR-548aj-3p, hsa-miR-766-5p, hsa-miR-4720-5p, hsa-miR-4275, hsa-miR-182-5p, hsa-miR-4763-3p, hsa-miR-3150b-3p, hsa-miR-185-5p, hsa-miR-6090, hsa-miR-222-3p,
hsa-miR-10b-5p, hsa-miR-548az-3p, hsa-miR-708-5p, hsa-miR-23a-3p, hsa-miR-369-3p, hsa-miR-320d, hsa-miR-3917, hsa-miR-6883-5p, hsa-miR-93-3p

microRNA set: cell division (GO:0051301)
